# positive regulation of T cell proliferation

Organism: Homo sapiens
Source: Gene Ontology annotations
Aspect: biological process
Evidence codes: IBA biological aspect of ancestor; IC inferred by curator; IDA direct assay; IEA electronic annotation; IMP mutant phenotype; ISS sequence or structural similarity; TAS traceable author statement

Any process that activates or increases the rate or extent of T cell proliferation.

Genes annotated directly (42):
- AIF1 (allograft inflammatory factor 1): involved in, IDA PMID:16049345
- ANXA1 (annexin A1): involved in, IDA PMID:17008549
- CCDC88B (coiled-coil and HOOK domain protein 88B): involved in, ISS; IEA
- CCL5 (C-C motif chemokine ligand 5): involved in, IDA PMID:18832695
- CD1D (CD1d molecule): involved in, IDA PMID:19124746
- CD209 (CD209 molecule): involved in, IDA PMID:12421943
- CD274 (CD274 molecule): involved in, TAS PMID:10581077
- CD276 (CD276 molecule): involved in, IDA PMID:11224528; IEA
- CD28 (CD28 molecule): involved in, IDA PMID:3159820; IDA PMID:8617933; TAS PMID:9784967; IBA
- CD3E (CD3 epsilon subunit of T-cell receptor complex): involved in, IMP PMID:12110186; IEA
- CD40LG (CD40 ligand): involved in, IDA PMID:8617933
- CD46 (CD46 molecule): involved in, IDA (occurs in regulatory T cell) PMID:12540904
- CD6 (CD6 molecule): involved in, IMP PMID:15294938
- CD70 (CD70 molecule): involved in, TAS PMID:8120384
- CLECL1 (C-type lectin like 1): involved in, IDA PMID:12421943
- HLA-DMB (major histocompatibility complex, class II, DM beta): involved in, IMP PMID:8139689
- HLA-DPA1 (major histocompatibility complex, class II, DP alpha 1): involved in, IMP PMID:20356827
- HLA-DPB1 (major histocompatibility complex, class II, DP beta 1): involved in, IMP PMID:20356827
- IL12A (interleukin 12A): involved in, IDA PMID:11114383
- IL12B (interleukin 12B): involved in, IDA PMID:11114383; IDA PMID:12023369; IEA
- IL12RB1 (interleukin 12 receptor subunit beta 1): involved in, IDA PMID:11114383
- IL12RB2 (interleukin 12 receptor subunit beta 2): involved in, IDA PMID:11114383
- IL15 (interleukin 15): involved in, IBA
- IL1B (interleukin 1 beta): involved in, IDA PMID:1919436
- IL21 (interleukin 21): acts upstream of or within, IDA PMID:17673207 | involved in, IDA PMID:15207081
- IL23A (interleukin 23 subunit alpha): involved in, IDA PMID:11114383; IDA PMID:12023369; IBA
- IL23R (interleukin 23 receptor): involved in, IDA PMID:11114383; IC PMID:12023369
- IL6 (interleukin 6): involved in, IDA PMID:3130269
- IL6ST (interleukin 6 cytokine family signal transducer): involved in, IMP PMID:14764690
- LEP (leptin): involved in, IDA PMID:25060689
- LILRB2 (leukocyte immunoglobulin like receptor B2): involved in, IDA PMID:14971032
- NCK1 (NCK adaptor protein 1): involved in, IMP PMID:12110186; IEA
- NCK2 (NCK adaptor protein 2): involved in, IMP PMID:12110186; IEA
- NCKAP1L (NCK associated protein 1 like): involved in, IMP PMID:32647003; ISS; IEA
- PNP (purine nucleoside phosphorylase): acts upstream of or within, IDA PMID:16964310
- PTPRC (protein tyrosine phosphatase receptor type C): involved in, ISS; IEA
- SLC7A1 (solute carrier family 7 member 1): acts upstream of, IMP PMID:26449889
- TFRC (transferrin receptor): involved in, IDA PMID:26642240
- TNFRSF13C (TNF receptor superfamily member 13C): involved in, IBA
- TNFSF4 (TNF superfamily member 4): involved in, IBA
- VCAM1 (vascular cell adhesion molecule 1): involved in, IDA PMID:1381355
- ZP4 (zona pellucida glycoprotein 4): involved in, IDA PMID:19004505

Genes annotated directly: involved in, ISS (4):
- CCL19 (C-C motif chemokine ligand 19)
- IL4 (interleukin 4)
- NR5A2 (nuclear receptor subfamily 5 group A member 2)
- ZP3 (zona pellucida glycoprotein 3)

Genes annotated directly: involved in, IEA (7):
- CD4 (CD4 molecule)
- HAVCR2 (hepatitis A virus cellular receptor 2)
- IL2 (interleukin 2)
- IL2RA (interleukin 2 receptor subunit alpha)
- JAK2 (Janus kinase 2)
- TRAF6 (TNF receptor associated factor 6)
- TYK2 (tyrosine kinase 2)

Complexes and other annotated entities (4):
- Interleukin-23 receptor-ligand complex: involved in, IDA PMID:11114383
- Interleukin-23 complex: involved in, IDA PMID:11114383
- Interleukin-12-receptor ligand complex: involved in, IDA PMID:11114383
- Interleukin-12 complex: involved in, IDA PMID:11114383

Further genes annotated to more specific terms (31):
AGER, BMI1, CCR2, CD24, CD55, CD81, EBI3, EPO, FADD, HHLA2, HLA-A, HLA-E, HMGB1, ICOSLG, IGF1, IGF2, IGFBP2, IL18, IL1A, LGALS9, MIR21, MIR30B, PPP3CA, PYCARD, RASAL3,
SHH, SLAMF1, TGFBR2, TMIGD2, TNFSF9, XCL1

Identifier: GO:0042102
Synonyms: positive regulation of T lymphocyte proliferation; positive regulation of T-lymphocyte proliferation; up regulation of T cell proliferation; up-regulation of T cell proliferation; upregulation of T cell proliferation
Parent terms: is a regulation of T cell proliferation; is a positive regulation of lymphocyte proliferation; is a positive regulation of T cell activation
Regulates: positively regulates T cell proliferation
Child terms with annotated genes: positive regulation of immature T cell proliferation (4); positive regulation of activated T cell proliferation (24); positive regulation of alpha-beta T cell proliferation (18)
